Organism: Rattus norvegicus
Source: Gene Ontology annotations
Aspect: molecular function
Evidence codes: IDA direct assay; IEA electronic annotation; ISO sequence orthology

Genes annotated directly (1):
- Hlcs (holocarboxylase synthetase): enables, IDA PMID:7849632; IEA; ISO

GO term: biotin--[biotin carboxyl-carrier protein] ligase activity
Catalysis of the reaction: ATP + biotin + L-lysyl-[protein] = AMP + diphosphate + H+ + N(6)-biotinyl-L-lysyl-[protein].
Identifier: GO:0004077
Synonyms: biotin-protein ligase activity
Parent terms: is a ligase activity, forming carbon-nitrogen bonds; is a catalytic activity, acting on a protein
